Organism: Schizosaccharomyces pombe
Source: PomBase single-locus phenotype annotations

Genes whose perturbation gives this phenotype (1):
- swi6 (heterochromatin (HP1) family chromodomain protein Swi6): swi6-KR25A+SV40NLS (fusion_or_chimera, Not assayed or wild type, Other) PMID:26438724

Further genes annotated to more specific terms (1):
leo1

Phenotype: decreased protein exchange at pericentric heterochromatin
A cellular process phenotype observed in the vegetative growth phase of the life cycle in which the movement of a protein in cis and trans between heterochromatin domains occurs to a lower extent than normal in regions of pericentric heterochromatin.
Identifier: FYPO:0006359
Synonyms: decreased protein exchange at centromeric heterochromatin; decreased protein exchange at pericentric heterochromatin during vegetative growth; decreased protein motility on centromeric heterochromatin; reduced protein exchange at pericentric heterochromatin
Parent terms: is a abnormal protein localization during vegetative growth; is a abnormal chromatin organization during vegetative growth; is a abnormal dynamic protein localization pattern
Child terms with annotated genes: decreased histone exchange at pericentric heterochromatin (1)
